Organism: Homo sapiens
Source: miEAA, miRTarBase mature

microRNAs (43):
hsa-miR-103b, hsa-miR-1206, hsa-miR-126-5p, hsa-miR-132-3p, hsa-miR-155-3p, hsa-miR-15a-5p, hsa-miR-15b-5p, hsa-miR-16-5p, hsa-miR-195-5p, hsa-miR-212-3p, hsa-miR-3124-3p, hsa-miR-3685, hsa-miR-371a-5p, hsa-miR-371b-5p, hsa-miR-372-5p, hsa-miR-373-5p, hsa-miR-376a-3p, hsa-miR-376b-3p, hsa-miR-384, hsa-miR-424-5p, hsa-miR-4477a, hsa-miR-4503, hsa-miR-4524a-5p, hsa-miR-4524b-5p, hsa-miR-4680-3p,
hsa-miR-4694-3p, hsa-miR-497-5p, hsa-miR-503-5p, hsa-miR-513c-5p, hsa-miR-514b-5p, hsa-miR-545-5p, hsa-miR-5580-3p, hsa-miR-6079, hsa-miR-616-5p, hsa-miR-646, hsa-miR-6507-5p, hsa-miR-664a-3p, hsa-miR-671-5p, hsa-miR-6792-5p, hsa-miR-6828-5p, hsa-miR-6838-5p, hsa-miR-6853-3p, hsa-miR-7-5p

microRNA set: DCAF17
